Gene list: regulation of cold-induced thermogenesis
Species: Homo sapiens
Database: Harmonizome dataset GO Biological Process Annotations 2025
Link: http://amigo.geneontology.org/amigo/term/GO:0120161
Set type: biological process
Association: gene-biological process associations from curated gene annotations
Measurement: association by literature curation

Genes (149):
ABHD6, ACADL, ACHE, ACOT11, ACOT13, ACSL1, ACTN3, ACVR2B, ADAM17, ADAMTS5, ADCYAP1, ADIPOQ, ADIPOR1, ADIPOR2, ADRB1, ADRB2, ADRB3, ALDH1A1, ALMS1, ALPL, APPL2, ARRDC3, ATF4, BMAL1, BSCL2,
CAV1, CCR2, CD36, CEBPB, CIDEA, CMKLR1, CNOT3, CPT2, CXCR4, DBH, DDIT3, DECR1, DIO2, DOCK7, DYNC1H1, EBF2, EHMT1, ELOVL3, ELOVL6, EPAS1, ESRRG, FABP4, FABP5, FFAR4, FGF21,
FLCN, FOXC2, G0S2, GADD45G, GATM, GHRL, GJA1, GNAS, GPR3, GRB10, HADH, HCRT, HDAC3, HOXC10, HSF1, ID1, IGF1R, IL13, IL15, IL18, IL18R1, IL4, IL4R, IP6K1, IRF4,
JAK2, KDM1A, KDM3A, KDM6B, KSR2, LAMA4, LCN2, LDLR, LEP, LEPROT, LETMD1, LGR4, LNPEP, LPIN1, MAP2K6, MFAP2, MFN2, NOTCH1, NOVA1, NOVA2, NPRL3, NR1D1, NR1H2, NR1H3, NRDC,
OGT, OMA1, OXT, OXTR, PCTP, PDGFC, PEMT, PER2, PGAM5, PHOX2B, PLAC8, PLCL1, PLCL2, PPARGC1A, PPARGC1B, PRDM16, PRKAB1, PRKAB2, PRLR, PROC, PTH2R, PWWP2B, QKI, RB1, RBPJ,
RHEB, SCD, SIRT6, SLC25A44, SLN, SMARCA4, STAT6, STK11, SYK, TFE3, THRA, TLE3, TLR4, TRPM8, TRPV2, TSHR, UCP1, UCP2, VEGFA, WNT10B, YBX2, ZBTB7B, ZNF423, ZNF516
